Organism: Homo sapiens
Source: Enrichr library GTEx Aging Signatures 2021
Set type: genes differentially expressed between older and younger samples
Resource: https://gtexportal.org/

Up-regulated or higher (250):
UGT3A2, CELA3A, CTNNA3, MYO16, C1QTNF7, LINC01043, LOC100422398, BRIP1, SH2D6, LINC01714, LRRTM4, CASR, LINC01291, LOC283194, SULT1E1, DRAIC, CASP16P, ALKAL1, INS, GXYLT1P6, UGT1A9, SERTM2, DDC, CTRB2, BMP10,
GOLGA2P2Y, CYP4Z1, CGA, AQP4, PRSS1, UGT2B15, EPO, VIPR1, LGSN, PCDH20, MELK, IGSF23, AKR1C4, LRRC36, FAXDC2, SLC17A4, LOC100130587, ZNF648, LOC157273, TENM2, FAM245A, KIF18A, LINC02027, ZIC1, CHRNA4,
LINC02367, RN7SL605P, ZNF385B, FADS6, AFM, LOC339260, ADH4, MND1, CLSTN2, LOC105371485, HNF4A-AS1, ESCO2, LINC01985, ETNK2, SULT2A1, LINC01124, ARID3C, CCDC141, GRIK3, LINC01093, PRSS2, ZBTB20-AS1, LINC00885, GRIP2, ACSM5,
GSTT2, MAB21L4, SLITRK6, CDCA2, CELA3B, UPP2, BAAT, AZGP1P2, IYD, SLC67A1-AS, PIPOX, CPA1, LINC02499, LOC158434, LINC00548, ADH1C, CHST9, VSNL1, PNLIP, CMBL, HAO2, FAM99A, ADRA2B, CPA2, KIRREL3,
RPL7AP15, SLC10A1, LOC101928858, CENPI, ADGRA1, CCDC148, ZIC4, DLGAP5, CYP4X1, GBP7, QRSL1P1, HDHD5-AS1, OTC, SKA1, HORMAD2, RORB, MOGAT2, SLC3A1, ADH1B, LINC02753, OLFML1, LINC01625, PENK, FAM111B, SPC25,
ASPA, LINC02153, GLOD5, SLC5A12, TEX26, IDO2, CYP3A43, LINC01310, LOC100506725, COLEC10, ADGRG7, GLYATL1, NUTM2E, TAT, LOC101927745, SMUG1P1, C14orf180, RSPO1, RERGL, CCDC196, CIT, LRRC19, TIMP4, SLC38A11, TSKU,
HMGCS2, TBC1D3L, FOLH1B, C3orf85, CELA2A, LOC100131465, LOC102724560, SFTPA2, ASB4, MOGAT3, LINC02701, GOLGA6B, RD3L, DIO1, CES5A, PRL, OMD, SLC25A18, F11-AS1, NR1I2, LINC01978, HLF, AKR1B10, SIM1, TMEM105,
SLC22A9, SLITRK2, TBX15, DMC1, ASPN, POU6F2, CTRB1, SLC22A10, HORMAD2-AS1, PURPL, RGPD1, DAO, GP2, LRCOL1, RNU1-70P, MGC27382, KCNJ16, UGT2B17, CLPS, PRRT1B, HS1BP3-IT1, KNDC1, MMP23A, CYP27C1, PIK3C2G,
LOC100507389, CYP2C8, AKR1D1, DEPDC1, UGT2B10, HEPACAM, LOC101927136, LINC02068, SLC6A19, SLC5A9, SLC6A13, ACSM2A, TNR, PKLR, RFPL4A, FMO4, NUPR2, PCDH9-AS2, SLC34A1, ACSM2B, LINC01979, GLYAT, KLHL2P1, CFAP74, LINC00870,
GBA3, TDO2, RMST, GPR174, KCNMA1-AS1, LINC01018, DEFB132, SAMD11, LINC01781, CCT8P1, FMO5, LOC101929427, LOC101928622, ACOT12, PKHD1L1, ERBB4, FAM9B, ZNF483, RTP3, TAT-AS1, PRAMEF10, PBK, MIR4500HG, TERLR1, LOC101928565

Down-regulated or lower (250):
ACTG1P24 ACTRT2 AHNAK2 AHSP ALAS2 ALK ALOXE3 ANKRD33 ANKRD40CL ARC ARFGEF3 ATP11AUN AZU1 BOD1L2 BPIFC C11orf91 C12orf71 C3orf52 CA1 CA12 CAPNS2 CASC22 CATSPERB CCK CCL20
CCL7 CCL8 CD177 CD1E CEACAM5 CHRNA2 CHRNA3 CHRNA9 CHST6 CLCA1 CLDN19 CLEC5A COL2A1 COXFA4L3 CR2 CRCT1 CREG2 CRISP2 CRYBA4 CRYBB2 CSF3 CXCL5 CYP24A1 CYP4F36P CYTOR
DDX59-AS1 DHH DHRS9 DMBT1 DNAJA4 DNAJB5-DT DUOX2 ELANE EVA1A-AS FAM184B FAM194C FAM25A FCGR1CP FDPSP9 FGF19 FGFBP1 FNDC8 FOSL1 FOXD4L3 GAU1 GCM1 GJA3 GNG4 GPR84 GPRC5A
GRASLND GUCA1B GUCA2A GYPA GYPB H1-5 H2AC16 H2AC19 H2AC21 H2AC7 H2BC18 H2BC8 H3C12 HBD HCG20 HEPACAM2 HES2 HMGA2 HOXA11 HOXB7 HSPA6 IFIT1B IL11 IL1B IL24
IL4I1 IL6 INTS4P2 IRX2 KCNJ13 KCNK13 KCNS1 KIF4B KLHL35 KRT16P6 KRT18P48 KRT18P52 KRT20 KRT6B LAMC2 LCN2 LIF LIF-AS2 LILRA4 LINC00520 LINC00887 LINC01303 LINC01433 LINC01460 LINC01511
LINC01587 LINC01700 LINC01821 LINC01844 LINC02080 LINC02731 LIPJ LMX1B LOC100129931 LOC100130449 LOC100421173 LOC100421620 LOC100506274 LOC101928093 LOC101929457 LOC101929759 LOC105369306 LOC105369391 LOC105375614 LOC400627 LOC574538 LOC644135 LPO LTF LY86-AS1
MAFA MIR223HG MIR3142HG MMP1 MMP10 MMP3 MMP8 MOBP MPO MUC12 NEFM NTSR2 NWD2 NXPH4 ODF2-AS1 OLFM4 P2RX2 P2RY6 PCDH10 PCSK1 PLA2G2D PLA2G4D PLA2G4E PMAIP1 PNLDC1
POU3F1 POU4F1 PPP1R26P1 PRG3 PRR29-AS1 PRTN3 PTPRN PTPRR PTX3 RAET1L RETN RGS16 RHCG RHOF RN7SL473P RNF133 RPL23AP92 RPLP0P3 RPS12P12 RPS14P1 RPS4XP17 RPS4XP3 S100A7 S100P SBK3
SCTR-AS1 SERPINB2 SERPINB3 SERPINB4 SFXN4P1 SH2D5 SIGLEC12 SIX4 SLC12A1 SLC38A5 SLC39A12 SLC4A1 SLCO5A1 SMCP SNAP91 SNORA16B SNORD35A SOCS1 SOST SOX30 SPMIP3 SPOCD1 SPOCK3 SPRED3 SSTR5
STEAP1B TACR1 TAFA4 TAGLN3 TEAD4 TFPI2 TIFAB TNFAIP6 TNIP3 TPD52L3 TREML3P TRIM31 TRIM40 TRIM58 TTC39A-AS1 TUBB3 UBOX5-AS1 UCN2 USP8P1 WFDC2 WFDC21P WHSC1L2P WNT16 XCR1 ZACN

Gene list: GTEx Liver 20-29 vs 40-49
